# breeding tubercle

Organism: Danio rerio
Source: Alliance of Genome Resources curated wild-type expression
Aspect: zebrafish anatomy

Surface structure that is a keratinized epidermal appendages that is a contact organ and secondary sex organ.

Genes expressed here (1):
- krt8 (keratin 8): (Adult, RNA in situ) PMID:24415949

Further genes annotated to more specific terms (5):
- cki (type I cytokeratin)
- tgm1 (transglutaminase 1, K polypeptide)
- krt97 (keratin 97)
- krt5 (keratin 5)
- krt93 (keratin 93)

Identifier: ZFA:0005791
Parent terms: is a surface structure; part of integument
Child terms with annotated genes: second tier layer of breeding tubercle (1); spinous layer of breeding tubercle (1); jaw row breeding tubercle (4)
